Factor: GATA1 (GATA binding protein 1) (part 7 of 7)
Species: Homo sapiens
Database: GTRD 20.06
Method: at least one ChIP-seq meta-cluster of the factor in the promoter, -1000 to +100 bp from the transcription start site

Bound genes, continued:
NOP56 WFS1 MOCS3 FDX2 AL353708.1 SEC22C ENSG00000201628 ENSG00000234571 TMEM50B PPP6R1 B3GALT1-AS1 ZNF224 RIF1 MANBAL TARS3 AC073333.1 DPPA3P7 IL10RB C11orf96 HEATR4 ALDH1A3 ENSG00000261242 CFL1P8 AC106744.2 ENSG00000230165
C4orf46 ENSG00000261423 WDR11-DT LPO PRANCR ABHD1 MIA2 ENSG00000236333 EVI5 MBNL1 RNVU1-27 SELENOS AC068580.1 ZNF525 BTNL12P ENSG00000242507 PIK3R5 RITA1 CYP11A1 KIAA0232 COLCA1 SMARCD2 ZNF367 GSPT1 AC243960.3
ENSG00000279035 HDAC4 SLC22A1 TMEM254 LINC01366 ZNF25-DT LINC01569 AC015923.1 ENSG00000214439 ENSG00000268107 ZNF646 PHF11 ENSG00000214067 COG2 SMPDL3B ENSG00000179342 SPARC SDC3 SLC1A2 TIMM10 PGM2L1 AL136376.1 MIR5091 ENSG00000224311 KBTBD3
LINC02609 CTBS SNAP91 PPFIBP2 CLIP1 TFF1 SNHG33 KASH5 HDAC6 ROCK1 TUFM ENSG00000266441 ENSG00000214646 ENSG00000270330 C17orf58 ZNF536 ENSG00000229291 MIOS PRKAG1 SLC37A1 LINC01585 GGCT NQO2-AS1 EMC3 HTATSF1
ENSG00000269800 TMEM41A ENSG00000247735 ENSG00000235491 ATF7-NPFF ENSG00000258754 MTMR1 FUT8 AC117465.1 ENSG00000203414 DARS2 SPAG17 NTAN1 FKTN-AS1 TCERG1 ZP1 SCAMP4 AC003666.1 CAPS2 ENSG00000280426 SPMIP2 ENSG00000279977 KIF4A HBE1 STK35
ELMO3 AL512380.2 COMT LOC124900518 ENSG00000277460 AC110792.3 ADGRF3 HSD11B1-AS1 BECN1 AC008667.4 QTGAL RAPGEF2 ENSG00000260233 TRAP1 KEL AC012306.2 ENSG00000279660 SLC9A9 RMP24P1 ADSS1 ENSG00000244513 ENSG00000275784 DAPK2 ITGAM SLC4A4
AC005901.1 DENND2A KRT8P46 MTFR2 KBTBD4 HINFP ARF3 ENSG00000230955 RPPH1 SDAD1 PSPC1 ENSG00000261832 ENSG00000237212 SLC25A39 ENSG00000260037 AC078962.3 ZNF576 CDK10 ENSG00000261863 AC138932.5 R3HDML-AS1 FOSL2 LINC01011 LTC4S CASP7
SPEN HERPUD2 PYURF ENSG00000272455 CYP3A7 PLPPR4 SIX2 CRYGN DIS3L PES1 RHOA MIR3665 ENSG00000260472 IRF8 GLIPR2 RWDD4 MIR3163 FTCD SNRNP40 FAM174A-DT BMERB1 ENSG00000267779 TPM3P9 IL4I1 H2BC27P
IL23R RNU6-195P RHOG DPEP2NB HIPK1-AS1 ATP6V1G2 YTHDC1 RPSAP31 SENP5 LINC00676 TRAV1-1 ZNF324 UBN1 FBLIM1 NOP53 GTF3C2-AS2 LY6S-AS1 B4GALT2 GALNTL6 APOBEC3C RGS13 RNU6-914P ENSG00000230530 HOMER2 ENSG00000233797
OSM PDZK1 SAXO5 AC009126.1 ZNF573 RAD52 LOC105379109 CCNG2 LINC01398 SRPK1 NDFIP2-AS1 LINC01029 ENSG00000277496 CPTP ABRAXAS2 AC026741.1 LIN9 PAQR4 GAN ZNF341-AS1 NPLOC4 AL136115.1 AJ239318.1 DDA1 RBM33
ENSG00000267475 RPS21 ENSG00000257390 ZNF746 MARS2 GAS2L3 METTL5P3 CHRM3-AS2 MIR4300HG MAP3K15 TRBV13 AL355075.4 ENSG00000278954 AC147067.1 LACTB2 CHEK2 ITGA4 EXO1 C9orf40 WWC2-AS1 ENSG00000279724 MIR99AHG PPP4R2 TIMP1 AP001412.1
MACIR IRF5P1 SNORD58A CEP128 AC005291.2 BAG3 AGTPBP1 HBQ1 INPP4A UROD CAPN1 TGFB3 APC2 TMEM187 LRP3 PHB1 TBL1X GJB6 SNHG26 RFX3 TCIRG1 RPS15 GET3 FAM124B PML
MICA AMN1 ENSG00000230641 ENSG00000271918 GLYR1 ZNF652 STARD9 AGAP4 SLC25A32 ENSG00000259642 LCK ENSG00000272139 ENSG00000213987 PTK2 LOC105376944 RN7SL492P ARL6IP4 ENSG00000242041 SNHG7 AL138995.1 CDC25C RAB14 DHX32 ENSG00000229947 HERC2P2
CARMIL2 RNU7-38P TSSK3 PPM1D ENSG00000259066 AC064807.3 ENSG00000234502 ENSG00000133961 TBC1D16 ACER2 TMEM150A ENSG00000226427 ENSG00000229421 TRAJ21 HDGFL2 TTLL4 LOC105377489 ERF ENSG00000186152 ENSG00000224007 RRM2B MTND2P28 RNF20 C2CD2 ENSG00000226747
ENSG00000280451 IGSF9 HEXIM1 LINC03100 TSACC DPH5-DT NPTX2 ACO1 ZNF337-AS1 NEU3 AF131216.4 ENSG00000267642 ENSG00000250061 RSPO4 CCK CIART ENSG00000224367 GFUS ANGEL2 ZFPM1 ATAD2 RTL8C CLTC ENSG00000283366 PPM1E
LINC00434 STK32C MIR4659A AC136475.8 EGR3 RUFY2 NR2F2 AC004147.1 PRIM1 UBE2D1 PRELID1 GLCE ENSG00000273674 SLC17A8 AC009097.4 ROBO4 AC021134.1 AC015574.1 ENSG00000217488 RASIP1 RNA5SP386 SCN1B ENSG00000229276 FEM1B ENSG00000204055
ENSG00000279161 PSMD5 AC108448.1 ITGB2-AS1 ENSG00000242162 ENSG00000279691 ENSG00000159216 PPP3CB ENSG00000226756 DOP1B ENSG00000275386 LOC100288763 RPL32P20 MDGA1 ENSG00000273998 LRIG2-DT CCDC32 EFNA1 GCAT TRAPPC4 ARLNC1 MIR7155 ENSG00000249590 SERF2 TUBA1C
SAR1A ENSG00000237042 ENSG00000237749 AC026369.2 INTS15 GDAP1 PGM5P2 ENSG00000260874 THEM4 PPIL6 ENSG00000223546 WDR83OS LOC124903031 TM7SF2 OSBPL3 G2E3-AS1 PARP9 ENSG00000280277 GJB2 LOC105370670 MEIS2 ENSG00000276116 DRC2 AC003101.2 AC080075.1
COG1 ERO1A HLA-C RNU4ATAC16P AL136141.1 ENSG00000212127 LRCH4 ZNF423 LOC100421400 ENSG00000267280 ENSG00000236216 PRMT9 FAM138E SRRM2 PSMA3 EPHB2 ENSG00000233876 LINC01483 CASP4LP CELF4 MRPS23 SLC25A44 KLF2-DT ESRP2 PLEKHA4
LCP1 AC005256.1 GP6 SLC25A3 AGO3 ENSG00000231653 CEP89 SLC7A5P1 ZNF410 TMC6 PPIF ENSG00000270578 ANO1 S1PR2 PCGF1 LINC02981 RECQL4 ENO1 CPNE5 AP000879.1 ENSG00000224751 RCAN3 RSPH1-DT ROBO1 MCAM
GPATCH4 TXNL1 ENSG00000254099 HROB RN7SL1 HPX CLCN5 RASL11B ENSG00000280302 ENSG00000230695 FZD1 AC099343.2 FERMT3 VEZF1 PPP2R2D NCAPG PPIL4 GDPGP1 SCNN1A IAH1 PACRG FCMR SNRPE AC090912.1 DEFB133
NDUFB4 PSMD8 FKBP10 ENSG00000249973 GPR65 THUMPD2 AC026979.1 NELFB COPB2 DES S100A12 BRD8 TRIM35 RASGEF1C AMFR AL691420.1 SNCB PITPNM1 AGXT AC145124.1 CXXC4-AS1 TP53TG5 ORC3 HSF4 NDRG2
SFT2D2 PPDPF SYN3 GLTC1 TBC1D32 GDPD1 AC090510.3 SAPCD2 SNORD49A DCTN2 RC3H1-DT SLAIN2 LOC101928748 RPL13AP26 MMP20-AS1 UNKL-AS1 POC5 HOXC-AS1 HECTD4 AC017076.1 STX17 GOLIM4 AC023421.2 LINC01391 PRSS57
AC002368.1 POU5F1 HENMT1 MIR4278 ENSG00000229625 ENSG00000231747 TXNRD1 NSD2 GBP2 MME CD6 LINC03015 JUND OSTM1 CLPP ZC3H18 MYH11 L1CAM LYRM1 ENSG00000219669 SIRT2 TBX3 ENSG00000272645 MITD1 SCO1
ADA ENSG00000267764 DDX18 MRPL54 SERINC5 ENSG00000283472 ENSG00000258748 ENSG00000248587 TMEM214 AL158152.2 BCL7B MUL1 CD63 MECP2 SCARNA21 ENSG00000265257 EFCC1 GLRA3 CDH16 POLM ADAP2 TSTD2 C18orf54 EIF2A AL008729.2
AC004257.1 ENSG00000237054 PGS1 ENSG00000214369 ENSG00000233255 NPIPB8 SACK1A UCP3 ENSG00000271855 ENSG00000223986 HBB MAP3K3 CTU1 PHLDB3 UGGT1 RPL23AP5 JCAD NMRAL2P MSN RFK PRORP ZNF286A LINC02057 HSPA8 DCAKD
PARM1-AS1 NDUFA2 TWF2-DT SIPA1 AP003396.3 SBF2-AS1 TAX1BP1 ENSG00000269139 ENSG00000223403 EIF4H ENSG00000283355 PCDH8 AL356414.1 HARS1 MAN2A2 SMARCA2 SLC60A1 TOLLIP SLC13A4 NAGA CIZ1 OTUD5 AC010319.3 CIMIP6 FRMD6-AS1
PWWP2A ENSG00000226952 ENSG00000268266 ENSG00000270689 CRYBG3 KIF1C ENSG00000237775 ZNF414 NECAP2 NFKB2 ENSG00000280211 CLDND1-AS1 MIR550B1 CEBPZ TMX1 PKMYT1 AC016257.1 ARMC9 ENSG00000262067 HPS1 NUP62CL SCYL2 ENSG00000267082 CCNA2 SINHCAF
THSD7B FURIN IL19 CAMSAP3 KCNQ2 KMT2D ENSG00000257444 ZNF487 MDH1B RNU6-284P SH3BP5L ZFAND3 OARD1 BTBD3 RHOH CCDC194 LINC02545 KRT37 RBFOX3 AL139120.1 PILRB AC009961.1 RAD54L RN7SL697P ATOSB
GP1BB ENSG00000278997 LOC124906551 PDE2A-AS1 FBXO38 CFAP70 FAM216A RPS23 HOXC13 LINC01145 OR52B6 CCDC90B MTND1P15 LCMT2 LUC7L3 MIR1205 TNFAIP3 KLRK1-AS1 AC099811.4 ZNF791 ENSG00000280194 POLR3K ABCE1 EIF3G FAM50A
CCDC47 RBM8A CENPO ENSG00000224927 FAT2 HIPK3 SCN8A RPAP2 ENSG00000250651 ZNF841 RAB4A GTF2E1 ZNF507 SEC31B BTN2A1 PRKRA AC011466.1 TMEM50A ARMC2 DERL2 MRPS28 BOLA3-DT HTR2B TOMM20 CCT6A
XPO7 ZC3H4 BRWD3 ENSG00000274934 HOXA10-AS FGGY C2CD2L ENSG00000230216 TMEM131 NFKBIA CDHR5 ASF1B CASP6 AC008972.1 ENSG00000272916 ACTR3-AS1 CDK17 EIF6 ENSG00000237947 SNORA9 PRICKLE1 ENSG00000237978 VTRNA1-1 ENSG00000245904 HEATR3
PPP2R5B ENSG00000228007 TRIB3 AC008115.3 ENSG00000270093 DAB1 SLC8A2 FEN1 RPL26P4 SELENOF POMT2 AP001453.2 AL031717.1 ENSG00000250115 FABP5P3 METTL26 GLIPR1L2 PLSCR3 MRPL46 EFL1 RN7SL592P FMO2 TRIP10 CIRSR ENSG00000227766
C17orf107 CEP170B LOC100129923 TPRG1 BRD2 EXOC6 TMEM263 SENP8 RABGGTB NBEAL2 NRF1 MXD1 ZNF17 GNL2 ODAD1 MIGA1 ENSG00000215900 SCLY PRDM4 ZNF354A DCAF8-DT ENSG00000234025 AL359878.1 TMEM128 ENSG00000279693
DOK3 AC107072.1 LYSMD3 QPRT SDHAP1 SYT14 TMEM160 ZNF655 MMS22L ENSG00000231292 L3HYPDH NRARP FOXJ3 HEXA-AS1 SEPTIN7-DT MIR4434 EPN2 GRM7-AS3 ENSG00000235743 LEF1 DNAJB8 HEATR5A RNU6-102P ENSG00000254363 AHCTF1
PFN2 PALM NUP85 ENSG00000272446 TXNDC5 ATG14 SEC16A ENSG00000270562 AC012615.4 MIR548AM CNPY1 SNORA80B MYO1F PLPP3 ENSG00000244239 GLDC AC005972.3 CCDC86 GLS FAM86EP GS1-279B7.1 ADIPOR1 SYBU AC005332.4 ENSG00000259053
DHX35 PRKAA1 ANKRD13C ZNF542P CGGBP1 RRM1 CHTF8 TRGV10 NDUFAF8 ULK1 AC006504.7 TOB1-AS1 LOC644269 RILPL2 HS6ST3 AC004233.2 KATNAL2 LINC01630 PLEKHG1 AF213884.3 AF099810.1 AC068025.1 MIR3651 PURG MAP1LC3B
SMG1P3 DUSP23 KLRG1 NPHP3-AS1 MBP ACO2 ATRX SETD1B C1QTNF1 ENSG00000258581 MRPS31P5 MLLT10 ZSWIM7 DAP-DT CPNE3 CCNO-DT MGA RNU2-4P FAM234A G3BP1 S100A10 AC010719.1 AC011479.3 AC089984.1 TTYH3
MFSD11 AP002770.1 ARL4A GALNT11 ZNF594 TBK1 RPL5 PAIP1 SLC66A3 GDF11 MTCO3P20 ENSG00000144785 EBNA1BP2 DDX21 AC012368.1 ENSG00000224856 PLCE1 WFDC3 SAMD4B MSANTD2 GUSBP5 SGF29 SNX17 GHET1 SEPTIN8
AL627171.1 MIR4522 AL035420.2 KIF3C FBXO8 EPAS1 CTSE ING2-DT LINC01697 HIRIP3 STK17B MMS19 RNU4-25P PPP5D1P PHACTR1 PELP1 NXPH4 AP001372.1 LRRFIP1 SLC26A2 ARHGEF16 AL662844.4 TMEM266 ENSG00000213297 GRHPR
RGR IFITM3 NCAPH ACLY ZNF641 CDCA2 TBC1D12 MRPL15 SLC67A2 PLLP LILRA4 PIGF ZBTB37 HSPG2 ENSG00000228335 ENSG00000218772 NTNG2 ZNF213 FBXO30 ENSG00000234761 KDELR3 ENSG00000234513 RNU6-842P RNA5SP301 GP9
FLOT1 ENSG00000271040 RHNO1 BMP8B WDR35-DT BORCS6 RNU4-90P ENSG00000255568 CEP70 AL022157.1 NCOA4 MCRS1 FARP2 CCNB2 CCDC136 DENND11 RAB6A ENSG00000279014 FAM47E-STBD1 TMED2 AC005774.2 ENSG00000258592 ENSG00000253460 AL133215.3 DMTN
NUMA1 SPPL3 FNBP1 ERCC2 KRT5 NABP1 ADGRA3 TUT7 SNORD96A RNY1P15 SURF4 DNAH7 SPMIP8 MAPKAPK5 KRABD3 FARP1-AS1 SGO2 PSMD6-AS1 ZNF470-DT MTX2 TPM2 CCNJ EIF4G1 LINC00921 FAM149DP
AP000911.1 ENSG00000277142 TRPV4 BTN2A2 LINC02420 GPN2 DCTN1 CRHBP C2CD3 GCSIR CBL POT1 LACTB2-AS1 HEXIM2 NEDD4L LGALS8 AC112236.2 ZNF3 MIPOL1 FBXW11 NKRF RNU6-318P TSNAX-DISC1 FXYD3 ENSG00000250343
DROSHA AC004918.1 CDK11B ZNF232 PSMA5 ENSG00000230612 SEC11C NPFFR2 RN7SL519P MAPK14 RNU6-778P RNA5SP481 ENSG00000232555 TRIM56 CDK6-AS1 ZCCHC18 DCP2 AOC1 CNGB1 ENSG00000184220 TMEM11-DT HNRNPAB RPF2 ENSG00000281501 PIP5KL1
TFB1M AL359711.2 KCNK10 USP34 DLGAP1-AS6 TNS3 ENSG00000223393 ENSG00000249116 DYNLT2 CDKAL1 NDUFS7 ENSG00000248693 MED22 ENSG00000255581 LINC02908 MIR6835 ETAA1 IGFBP6 MIR148B ZFP14 TRNP1 SH2B2 C6orf120 HECA MIR6853
AP005432.2 MIR4271 MPHOSPH8 RNA5SP213 ETS2 RARRES1 HIGD1A MISO1 NUP93 ENSG00000260261 AL592295.4 ARHGEF17 CCDC93 ENSG00000231296 PABIR3 ERH PAQR5-DT ENSG00000262481 URGCP-MRPS24 ENSG00000223799 AC020910.5 USP3-AS1 NR2C2 HSPA4L TMEM39B
RNU4-66P ENSG00000237021 MSL1 PEX1 ENSG00000254842 ENKUR ENSG00000269181 RNA5SP211 ZSCAN32 AC017104.3 LINC02569 RABEPK OR5H6 KIF3B ENSG00000228903 ZNF474-AS1 HSF2BP RAB5IF PRKG2 HSF1 LRRC52-AS1 CDK2AP2 ZNF804A ENSG00000256803 GTF3C5
MAP1A WDR91 DBP AC008494.3 SNORD48 ZNF625 COX6C LIX1L PARP11-AS1 SLC17A5 MRPL50 CPOX POMP COA6 CLDN6 CISD2 ENSG00000267986 ENSG00000260213 RAB8A GOLPH3L ENSG00000217862 ZNF775 AC008703.1 ENSG00000279742 APOL2
ZNF24 LRFN4 AC007950.1 SLC16A6 LINC01970 ENSG00000259171 MYOM3 LINC02345 TIMM9 LOC100419641 ENSG00000236056 ENSG00000271343 LINC02470 UBR4 AC026471.1 ZBTB40 LOC100422053 NPHP3-ACAD11 INTS14 ENSG00000282742 UBE2K TPX2 CCDC174 RBM26 AL138831.1
TIGD3 PTPN11 SNRK ENSG00000250644 AP001437.1 ENSG00000278202 AC008764.7 GLIPR1L1 SSR4 RNA5SP486 C1GALT1 ARFGEF3 ENSG00000234311 ZBED5 TRMT11 LOC124902101 HPCAL4 RNU11-2P ENSG00000260018 PPP2R3C ZNF282 LINC02392 PIP5K1A GALNTL5 AC092069.1
MSH6 SNORD95 RAB18 SCN9A ENSG00000169084 BRD10 PCDH15 ENSG00000277973 RAB35 HEBP2 LINGO1 AL109976.1 SETDB2 NRBP1 PNPLA8 MBD5 LOC105371240 HHEX LOC105371773 AMBRA1 EDRF1 DAAM1 PLA2G4A JAKMIP1 SMARCE1
ENSG00000227722 CHID1 BMP2 GNAT2 TRIM8 ENSG00000267676 CFAP54 RHOXF1-AS1 ENSG00000275078 ENSG00000217078 LOC105379311 AL365181.4 PCED1B-AS1 AC007278.1 TRIM6-TRIM34 AC108002.1 ADGRL1-AS1 POLK BOP1 CR1 ENSG00000262879 FNIP1 TSHZ3 MRPL48 RPL35
AF129408.1 ENSG00000270799 MTLN VTRNA1-3 TMEM259 RBX1 CD274 INSIG1 ARHGEF26 ROCK1P1 AFF3 MEF2D MAK16 SRF ENSG00000257803 ENSG00000279015 BTBD19 ZNF26 ARHGDIA SLC39A1 RHOT2 ENSG00000283635 ZNF665 SPCS1 AC040904.1
ENSG00000231933 SNORA24 TGIF2 ADNP ACOT7 ARHGAP8 DGKG AL133467.2 LOC100996660 RAB15 HNRNPU KAT6A LOC101928796 BTBD18 USE1 ACAD8 ATF7 TBC1D8B PLEKHF2 RPS15P9 MIR320A MANF FAM66C ENSG00000159247 ENSG00000275011
SELENOT ENSG00000228801 LOC105375759 USH1C LINC03011 ENSG00000271536 SRSF10 CRHR1 AP005329.3 IDH3B ZNF567 CFAP184 RPA1 MAML3 MEAK7 CCDC187 COL4A6 PLIN2 GSTCD Z98752.1 GAS1RR PSKH1 CLPB PGAP4 DUSP8
ATP6V1G1 U2AF1L4 AC098479.1 ENSG00000254633 WSPAR SPINDOC CHD5 ENSG00000226200 CREB1 PRPF4 ENSG00000279861 RN7SKP204 ATP7B UBR2 AP003306.2 KAT8 REPIN1 AC123595.2 RPL7AP60 ISOC2 PPP6C KCTD19 ENSG00000278986 OPALIN ANXA4
DCTN6-DT ENHO TXNDC16 PSMD12 FKBP7 CHPT1 LRP11 RPL31P62 MCM4 MIR4729 ENSG00000226803 ENSG00000279235 ZFP91 SNRPF AC092720.1 MSS51 DTX3L TDRD12 COPS8 RASSF5 MIR4500HG ENSG00000152926 PLEKHG3 SSNA1 LIMD1
RNU6-584P GATAD2B IDO1 HOXB2 ENSG00000282870 SH2D4B NR4A3 ABCB7 TACC2 SYNDIG1L UBE2Q2 ENSG00000222604 CCDC3 BLTP3A ENSG00000265168 LOC100420008 EIF4A1 DTD1 RELCH ABCC5-AS1 LOC102723838 FBXO32 RALY MCCC1 ENSG00000197912
OTUD7B AL135905.1 KAT14 ENSG00000270177 TLR1 MAP3K1 ENSG00000233937 PTRHD1 BCKDK CHMP2A LINC02889 LAMA4 BET1 ATP5ME TAF1A-AS1 AL392089.1 KDM7A-DT DNAJC2 ENSG00000238072 ENSG00000241098 BZW2 CEP83 KIF23-AS1 AC010336.1 MLEC
RBM12B-AS1 TMEM223 ENSG00000251447 LPIN2 AL355482.1 ENSG00000258288 CTC1 ABI1 FUS RPL7AP37 PSME3IP1 RNF170 AGPAT2 AASDHPPT FASTKD2 ENSG00000267261 CARS2 BBX UNC5B BCL9 CANX MAP1S AC112219.2 ENSG00000203706 RNF227
TCTN2 IREB2 SLC12A5 ENSG00000267740 LINC01876 KRR1 CDCA5 PCCB LINC03023 PDGFRB EARS2 ENSG00000273066 NUDT18 PLOD2 RPS15AP35 CDIN1 PIAS1 MTCO2P33 AL020996.1 RBPJL ENSG00000278382 TSLIG3C AC034114.2 OVOS2P MDN1
ENSG00000279397 H3C8 SNORD114-28 RNU6-1230P GJB4 LINC01215 ENSG00000254328 ENSG00000212961 LOC105376060 ATP8B4 HECTD2 RPL9 PRKCG RN7SKP192 SPRY1 VIRMA SELENOH RPL10P7 ENSG00000270282 PSMB10 ATG9A HAUS4 AMMECR1 RAB9A MED16
ATG16L1 ENSG00000231196 KPNA6 CYLC2 TRAPPC11 AP001442.1 PPTC7 TCF4 TUBGCP4 DTD2 ENSG00000262583 SLC48A1 AC008149.1 OTULINL AGAP6 FAR2-AS1 LITAF LY6G6F KLHL7 INTS4 MYBPC2 LINC02366 ENSG00000064489 HEY1 ARAP2
GABRB2 SP3 DICER1 RPL35P6 RIPOR3 SLC25A37 ARMH4 ENSG00000226435 RNA5SP507 ENSG00000205056 DEFB132 SPATA6L NCDN ENSG00000249572 CSTF2T GAR1-DT BAK1 FCAR URAHP LRRC20 PTPN12 GNB1-DT AREG VASH2 ZNF518B
DNAJC13 SEPTIN4-AS1 AC097381.3 IL22RA1 ENGASE ANKH ATP6AP2 PLD6 ZNF528-AS1 FNTA ATP6V1E1 MTERF4 INTS10 CHMP6 KIFC3 EPB41L3 UHMK1 MYOM2 PJA1 CFAP299 BDH1 ENSG00000265015 HIST2H2AA4 LOC112267992 USP12
TBC1D2 AC034102.3 WAPL-DT WNK1 WDR89 SIRPG-AS1 EIF2AK2 ENSG00000245750 AC018761.3 VHRT Z95114.4 H2AC14 ZNF271P AC092431.1 ADAM5 MIR8084 MEN1 NIBAN3 TM9SF2 DCAF7 BRI3P2 TOLLIP-DT TBC1D10C ENSG00000247699 AL161937.1
LMNB2 RBAK-RBAKDN CUX1 MTND5P33 SERTAD2 C6orf52 SALRNA3 AL136980.1 NFATC2IP NFE2L1 SLC24A3 GDI1 RNF31 ARHGEF33 WHSC1L2P FAM162B CMTM4 FANCG ENSG00000249819 LINC01762 SRPRB IQCB1 ENSG00000281584 ALDH1A2 NQO1
LINC01969 PDLIM4 DKK1 SULT4A1 ENSG00000237265 ABCC11 ZNF510 RNU6-892P DIPK2A MYADM SRP14 TXNDC9 LRRC37A5P MIR3193 THAP3 ALG1L5P LYPLAL1 ABCF2P1 AC135782.3 ENSG00000259088 PLAGL2 AC092484.1 BMPR1B SCG3 CPSF4
LSM14B BICD2 TPH2 BANF1 ZNF223 TWSG1-DT NOXO1 WASF3 H2BC15 BANP GYPB OMA1 TANK PRELID3A ENSG00000197744 CLMB LATS2 ZBTB7C ALDH1L1 RNU6-992P HDDC3 CLEC9A KCNC3 R3HDM2P1 TRABD
PIDD1 PKIA-AS1 PTGES3L MAGI1 RAB24 ENSG00000238048 ADAMTSL4 PTX3 SV2B USP28 CPNE4 TRIM28 RN7SKP123 ZNF546 PRKD3 MTND1P14 ALG2 DVL2 AC021594.2 ENSG00000235518 H2AX GJC1 POLQ SMG9 CD5L
AL590787.1 RPS6KB1 MOSPD2 FN1 SP7 PYGM ARHGAP21 TXNDC17 EIF2B3 ITGA8 TSKU-AS1 CWC22 LINC01778 ANXA5 HISLA GTF2B ENSG00000283179 VPS52 CPLANE1 LINC03084 EHMT2 MAD2L1BP ENSG00000225347 LRRC40 AC018761.2
RELB SDE2 PIGW YWHAQ ENSG00000236960 NIN DHFR2 ATXN1L CFL2 KIAA1958 ENSG00000272146 DTWD2 AC008164.1 ZBTB39 WDR75 ARAP1 AL353689.2 GPD1L ZBTB14 FGD2 KRT34 ITGB3 SATB2 RPSAP23 RGCC
LINC02731 SAMD8 CCNDBP1 FGF18 TBC1D22B NTMT1 AC004702.1 AGBL5 H2AC10P ENSG00000259521 ACBD7 ANP32E LOC102467226 SYTL2 QRSL1 AC129807.1 GPM6B ENSG00000231544 LTBP4 MAFTRR FCRLB WDSUB1 UBASH3B ENSG00000275646 AC022400.4
TGM2 MTFP1 MYC TNNT1 HECW1 H2BC13 SCAPER ALAD NKD2 RAB1B ARMH1 MTMR11 PDCL3 AC005392.1 WDR55 RNU6-1187P SERTAD1 ENSG00000179141 FMR1-AS1 AC097372.1 RPS21-DT USP20 ENSG00000239445 SDHAF1 TIMM23
ENSG00000250347 LYN ENSG00000265888 ZNF708 RANBP1 CCNK NPM1 GIRGL SAP30BP-AS1 CLEC16A SAMD5 ENSG00000176933 ZNF850-DT VPS13B SEMA6A ENSG00000238168 PASK DNAAF3 SNX2 ZNF654 TANC1 ELF2 MIB2 HAX1 FOLR2
RNASE11-AS1 LPGAT1 GALNT18 SYTL5 STIM2 SNHG5 RNU1-32P DDOST TMEM144 RXRG AP000777.2 ENSG00000260148 SF3B5 RPS15AP29 ACOT2 ENSG00000279199 NUAK2 ENSG00000233203 TRIM52 RNU6-1105P CNOT7 EIF4G3 ENSG00000259717 PABPC1L RARA
TERF2 GOT1-DT SON ZNF816 FAM199X AP001625.2 SCML1 NUDCD1 CNDP2 ZNF280B XKR7 EDF1 AC064807.4 DPYD-AS1 ENSG00000224043 TIMM44 TMEM167A VWDE AC126175.2 RNU6-1306P PHTF1 GPR17 CD300E IQGAP2 KRABD5
TBCCD1 SEPTIN7P9 ECI1 TMEM14A MIR5588 ELOB LRRFIP2 SPC25 ENSG00000260608 ATF2 FREM1 ASXL3 ENSG00000283352 SMIM24 CCDC142 AC022201.2 NF1 ANKRD28 ALKBH7 AC013731.1 BEX5 GMIP MYNN SUCO GRWD1
ENSG00000279048 ENSG00000252211 ANKFY1 RN7SL692P RB1 ZNF283 PARP1P1 CUL9 KDM7A MGRN1 DUSP22 CYSTM1 STK17A SOCS2-AS1 RNF34 C4orf36 SLC9C2 ZNF626 SUPT16H ENSG00000213999 LRRTM2 KCNK15 ZNF561 BDNF-AS GLS2
RAVER1 ZNF555 MACROH2A1 AC090415.2 HCCS-DT MSRA AC019131.1 P2RX6 ENSG00000251513 ENSG00000255444 ZMIZ1-AS1 GFI1 PPP1R11 PRKN SF3A3 CSNK2A1 RIMS3 CYP26B1 ADNP-AS1 ATE1 IL2RG OOSP4B LAMC3 PIR ABCC9
RPS15AP30 DDX19B AL596247.1 LINC00996 SNORD14D ENSG00000277427 ZNF768 BCRP7 SLC33A1 VAC14 RBM27-POU4F3 TMIGD2 ZKSCAN4 AC003991.1 FGD3 FBXL14 BHLHE22 ABCA6 ZDHHC11 CGNL1 DBF4B ZNF408 TET2 PEBP1 RNASEK-C17orf49
DPH3P2 ENSG00000263917 SV2A CSF3R SPATC1L B3GALT9 ENSG00000253852 FAM186A ENSG00000246877 LOC101927557 DCAF12 RBM44 STON1-GTF2A1L PDCD7 SLC7A6 SOX13 WDR46 HMGXB3 DHODH ENSG00000242588 MORC2 KIF13B WDFY1 ENSG00000252580 IDUA
SACM1L ENSG00000226330 KATNAL1 CA5B SCFD2-AS1 ZMYM6 COMMD3-BMI1 CBX4 TRAPPC8 AP001267.2 PDE6G AUTS2 KCTD8 MYH10 AC115618.1 HSD17B10 ZCWPW1 BMF AC002550.1 TEAD2 MTND2P14 GLIS3 ACTR2 TTTY14 SGTA
IVNS1ABP PLSCR5-AS1 RHOF TEC CELA2B STRAP CHD9 EP400 USP27X AQP4-AS1 BHMT2 SLC19A2 ZCCHC4 SMC1A AC073957.2 AVPR1B AC093503.1 RIMOC1 MTCO2P12 ABHD14A ENSG00000259786 RAET1K CCDC18 ENSG00000273586 RNU6-71P
CCDC127 HSD3B1 ENSG00000258125 CADPS2 ENSG00000237980 RSBN1 MIR4665 TSC2 AL645608.1 OR8Q1P ENSG00000259251 LIMS2 HERC2 TRBV18 ETHE1 CDC23 RTN3 LINC01206 MOGAT2 AC010654.1 ZHX3 LAMA5 LBH AC007485.1 PARN
LOC613206 LINC01448 DMAP1 PBX2 ZYG11B LINC00691 AL049775.2 ENSG00000205433 CCDC91 DIAPH1 AC020900.1 ENSG00000250129 LENG1 PTPRQ RNFT1 AL034548.1 SUGCT ARFGEF2 DNAJC10 AL133297.1 KPNA5 MMP28 PPP3R1 UCKL1 MRNIP
CCZ1P1 AC011509.2 RDH13 SLC71A1 HACD2 TULP4 ABCA1 OSGEP PPHLN1 LOC100421651 SCAND3 ALDH9A1 LIAT1 ATXN2 EMG1-1 LRRC9 NCOA3 IL15 ACAP1 ENSG00000254027 ENSG00000226141 MTERF1 STX10 ENSG00000261553 NTAQ1
EPN3 ALG11 KIAA2012 ELMOD2 AC024451.4 RNU6-358P KCNIP2-AS1 WSB1 CHURC1-FNTB AC009088.2 ENSG00000222438 LAMTOR5 CCDC77 UQCRB YARS1 CYP2T3P ENSG00000213137 GIMAP5 LINC01266 CAMTA1 DCXR GRINA SACK1G AC087623.2 ENSG00000229140
TARS1 DNAJB13 ENSG00000236527 TUFT1 C1R PNPLA6 SAG AL162386.2 ATXN7L1 LOC107985532 NRROS AC113398.2 LMNA AL031658.2 ENSG00000204872 POMZP3 ENSG00000260420 MIR933 OTUB1 ENSG00000267990 ENSG00000259943 LNP1 ENSG00000259788 AC011445.2 PSMD7
ENSG00000267477 PDGFRL AL357314.1 ENSG00000205534 KCNQ4 ACSL3 CYP4F3 XRN1 IL11 ZNRF1 FRY SUPT3H INPPL1 IGLV2-28 ENSG00000259215 WFDC21P DENND5B GTPBP6 TRAV32 TGDS AP001180.2 AC105020.6 AC003102.1 TRIM41 SSC4D
MAP3K5 CHILL1 PLD1 TSPAN2 PYCARD-AS1 RNY4 WNK4 ALYREF RBM12B ATG16L2 RAB37 PNKP AL353801.3 ENSG00000229918 M1AP ENSG00000279044 IL18BP ENSG00000258086 ENSG00000234928 ST6GAL1 ZNF713 ENSG00000258352 ZNF529-AS1 SNX25 KAZALD1-DT
GSN ENSG00000268643 C21orf91 NFYA RPN1 ENSG00000226859 ENSG00000261333 ENSG00000261575 ZNF185 ENSG00000283234 BCAT2 PIGB VTRNA2-1 RNU6-424P H2AZ2-DT ZKSCAN7 ENSG00000233081 TGM4 ENSG00000278982 CARD10 MDC1 MDM4 HMGB3P29 ATG2A GNAS
ITGA7 AC090181.2 AC015849.2 PLXNB1 SAXO2 LY6G5B CLGN PPP1R10 RGS17 POPDC2 POP4 DHDH ART5 LINC00397 TSHZ1 AL122023.1 SYNGAP1 ZNF320 ENSG00000268400 RAB3IP TMEM106B TMEM42 COG4 DNAAF6 AC004551.1
ENSG00000267658 CLPS NRSN2-AS1 CCDC43 PYY P2RY6 MICB ZRANB2-DT VPS26A ARHGEF7 H4C4 KCNN3 CCNY CADM2 IPPK TAF1A ENSG00000279083 CLIC4 ENSG00000232504 FOXJ2 COL12A1 AC245052.1 PSMD9 IQCF2 TMEM147-AS1
ZNF19 PSMD6 ENSG00000256861 ADPGK SYNGR3 LACTB ACTN2 ZNF253 LHFPL5 SNORA60 RPL31P58 VILL AP000892.1 CYB5R4 BTBD3-AS1 LNX1-AS2 BCYRN1 ENSG00000168852 KCTD7 AC017100.1 LOC124904048 AC008764.5 ILDR1 TCF15 IRF6
ENSG00000234281 RN7SL147P CCDC68 DENND4A NRCAM HIVEP1 CENPA GARNL3 AC096921.2 SNORA75 MEX3B SLC26A9 CERS3 PEX5L-AS2 ARID3B AC010207.1 SLC8A3 IQSEC2 ENSG00000215023 BRIP1 MIR4697HG AC005540.1 MTHFR GPR146 NANS
ACAT1 SORD2P MAX-AS1 VRK2 GMCL1 AL008636.1 TRIM7 ICAM5 AC025030.2 AL691403.2 GATA4 PSMB2 SNORA16A GSR GID8 AP006621.1 OTUD3 RUFY1 PRPF6 AGO4 NRDE2 ENSG00000255517 ENSG00000148362 COIL AL158163.1
TGFBR1 CIMAP1B ZDHHC8BP AL162400.2 PDZD4 C22orf46P ATP13A4 CNIH1 SYCE3 TRAPPC6B PAK1IP1 ENSG00000226864 MIR4472-2 AL133551.1 TYMP PIPOX CCL5 ENSG00000242314 EIF2S1 KATNBL1 AL731577.1 TMEM120A ENSG00000254112 DHRS7 ENSG00000255193
YWHAG GMNN MYO16 MARCHF6-DT PTGES3 LOC102723944 LINC02453 AC012485.1 ACTMAP PIP4P2 PTCH1 RNA5S17 TANC2 PHF20L1 CNOT1 RASGEF1B SHOC1 SHISA7 SNORA64 EML2 USP46 GSDMD EHBP1L1 LINC01707 MBIP
RRN3P3 ENSG00000237379 CHRAC1 VIRMA-DT GFOD1 LOC101927375 AC053503.4 LOC124900316 ANP32B B2M ENSG00000257225 COX8A AC098934.4 H2AC17 ZNF706 CHRND LOC101927793 PAM AC011468.5 TRIM11 MIR449C PM20D2 ENSG00000265179 TCF7L2 CXorf38
ENSG00000259675 N4BP3 ENSG00000246898 ARL15 NAA25 C6orf136 ENSG00000239911 ZNF670 PANK2 GNA12 AL137802.1 MIR545 H3-3B YAF2 SRP68 CRBN STRA6 ICA1L TMEM53 FAN1 ENSG00000235386 WTAP ANKMY1 SLC30A6 IRAG1
NLGN2 HSPA5 MTND4P33 FAM86HP EPCIP-AS1 CCN1 NUDCD3 ENSG00000223745 IPO8 ENSG00000256742 HTRA4 MIPEP ENSG00000231071 SNORA78 ENSG00000269243 ADGRV1 PLAAT3 MIR4650-1 CATSPERE TAP2 ENSG00000251107 SOD1 SREK1IP1 CNPY2 NEK4
BNIP3L GORASP2 ENSG00000242686 XKR4-AS1 ENSG00000232830 CASD1 FBXL17 ENSG00000279970 ENSG00000228044 ENSG00000271853 NACAD OR6C76 AL157400.3 ENSG00000233155 ABHD17C HRK SEC22A CCDC126 EIF4EBP2 ITM2B UBA5 RPL18P10 ENSG00000283299 H2BC26 CENPN
MTMR3 RPSAP25 CD34 AL731577.2 H4C6 MXD4 RHBDF1 KCNH1 HSBP1 LINC01003 ZNF619 HBD MATN1 CHD6 ATP1A1 NDUFV2 ENSG00000225264 ENSG00000213332 ENSG00000227910 IQANK1 ENSG00000260239 ANKRD23 AL513185.1 TMEM126A STX3
ELAPOR2 KATNBL1P1 LRWD1 LIN28B PLEKHA2 STK38 WBP1 RAD21L1 CCNF UBE2L6 LOC124900235 ENSG00000268869 C5orf34 SNORD73A PPA1 RND3 IL12RB1 ENSG00000279684 RAB11FIP5 RHBDL1 ENSG00000273537 ENSG00000228327 CYB561A3 AC002310.2 AC007686.3
ENSG00000279605 MROH8 SAMD4A ENC1 PA2G4 DEF8 ENSG00000225446 PUM3 SIKE1 RPS15AP31 SOX2 BCAS3 GVQW3 WASHC2FP RPS27P18 RASGEF1A PREX1 RPL21P122 SEPTIN3 ITCH TMEM170A EDEM2 ZDHHC23 Y_RNA HM13
NAA20 ABHD13 KRTAP5-14P TOR1AIP1 NONO SWAP70 ACVR2B CFAP298 ENSG00000273654 FLVCR1-DT CD44 ENSG00000215158 WASHC4 LINC00960 RNF217-AS1 AC006299.1 ENSG00000225293 UPF3B TLE2 ADAMTS7 AKAP19 ZNF93 PLA2G12A ZNHIT1 IFIT3
CILP TM7SF3 COLQ CRPPA STUM CTDSP2 KNOP1 ENSG00000279663 AC100835.1 TRAPPC14 TMPRSS5 ACTR1A INSR MTFR1 HES7 AAMP ENSG00000283142 SF3B1 MAST1 ENSG00000269546 ZNF395 KCTD16 ZNF767P ATP11C GBP5
ENSG00000273345 PCBP4 FAM41C ELK4 RNU6-907P ENSG00000177337 SCN2A BBS9 MNS1 ENSG00000231331 ABHD16A LOC105372430 SUMO2P13 ENSG00000226886 EIF2B4 FBXO9 VASP AL161729.2 AC040914.1 PER3 DENND4B SLC33A2 GPX5 CTSA AGBL2
ENSG00000259874 LRIG3 TRBV6-7 AC079174.1 ATG5 KLC1 ENSG00000149557 RNF145 PCDH1 MRPL40 LCAT LINC02071 TDP2 UTP20 ENSG00000256852 AC134349.1 ICAM2 FPGS IGSF1 NPC2 SEC24D ENSG00000225418 IMP4 MRPL1 COL4A2
MIR4679-1 ENSG00000179082 POLH MIR4783 AL138899.1 LOC283683 ENSG00000214145 RAD51AP1 P4HTM ENSG00000279348 LOC122455340 AL161756.1 ENSG00000283156 ZNF862 LINC02608 MED29 GNAO1 KRT36 ENSG00000268879 PFKL KDM4C ZFX-AS1 RPL11P1 ANXA2R RPL17
TMEM115 CNST ENSG00000242242 NOL10 AC137894.1 RBCK1 C5orf47 LINC01359 ENSG00000282827 ENSG00000100101 MIR302C LOC124909376 PIGV FOXL1 TXN BTBD10 LURAP1 ENSG00000279152 AL034428.1 INKA2 DHRS4-AS1 MRPL20-AS1 AC010487.1 AC083862.2 LINC00351
RPL31 MCUR1 IFI27L1 RANBP3-DT ZNF234 RPL7L1 DYRK3-AS1 APPL2 GTF2H2C NPHS1 KCND3 HOXA3 TRAJ54 CEP164 IFNK DLX1 ENSG00000255200 CDK15 RBAK HTR1A SNORD115-17 DOCK4 LRRC41 PAX2 RNU6-972P
MYO3A RPS29 AC021422.1 ENSG00000250195 ANKRD13A SMYD5 AL355075.1 MIR3646 NDUFB7 FSBP ENSG00000261147 AC016586.1 HLA-E BTF3 MIS18BP1 MTCO1P5 OTUD6B AL133268.3 CHCHD3 FMO1 SSR3 SIK2 MTSS2 SKP1 PARGP1
NDUFA8 RPS2P36 CLDN20 ENSG00000233825 TRBV25-1 TRMT2A ENSG00000204709 DPH6-DT CORO7 AL499627.2 SAP30L POU1F1 LOXL3 PVALEF RPS4XP16
